ATP-dependent H3-H4 histone complex chaperone activity
Mus musculus, Gene Ontology annotations

A histone chaperone that carries a H3-H4 histone complex, driven by ATP hydrolysis.

Identifier: GO:0140665
Synonyms: H3-H4 dimer loading activity; histone H3-H4 dimer loading activity
Parent terms: is a H3-H4 histone complex chaperone activity; is a ATP-dependent histone chaperone activity
Aspect: molecular function
Evidence codes: IDA direct assay

Genes annotated directly (1):
- Daxx (Fas death domain-associated protein): enables, IDA PMID:20651253
